# Neurophilin interactions with VEGF and VEGFR

Organism: Homo sapiens
Source: miEAA, miRPathDB Reactome mature

microRNAs (3):
- hsa-miR-199a-3p
- hsa-miR-200b-3p
- hsa-miR-200c-3p
